Gene set: WASF2
Species: Homo sapiens
Database: Harmonizome dataset Pathway Commons Protein-Protein Interactions
Description: WAS protein family, member 2. This gene encodes a member of the Wiskott-Aldrich syndrome protein family. The gene product is a protein that forms a multiprotein complex that links receptor kinases and actin. Binding to actin occurs through a C-terminal verprolin homology domain in all family members. The multiprotein complex serves to tranduce signals that involve changes in cell shape, motility or function. The published map location (PMID:10381382) has been changed based on recent genomic sequence comparisons, which indicate that the expressed gene is located on chromosome 1, and a pseudogene may be located on chromosome X. Two transcript variants encoding different isoforms have been found for this gene. [provided by RefSeq, Jan 2011] (NCBI Entrez Gene Database, 10163)
Link: http://www.ncbi.nlm.nih.gov/gene/10163
Set type: interacting protein
Association: protein-protein associations from low-throughput or high-throughput protein-protein interaction data
Measurement: association by data aggregation

Genes (856):
RPL23A, ATP6V1D, GAB1, NUP50, SPTBN1, SSRP1, RSU1, TXLNA, SYNE2, B2M, ZWINT, STAM, GTF2I, UCHL3, AP2A1, PPP5C, ERLIN1, MYO1C, CLTA, SRP14, ERGIC3, GLYR1, DYNC1LI2, ERBB4, POLD1,
SNX4, SNX12, PELP1, SHC1, VPS35, BCR, ANXA3, RAB11A, RAB14, FGF22, PDCD6, SEPTIN9, INPP5D, BTC, UBE3C, RHOT1, RMND1, PIK3R6, VTI1A, FCGR1A, SNPH, GOLPH3, PIP4K2B, ACLY, GNA11,
SEC61B, EVL, ASAH1, COG4, BLOC1S6, IGLC2, SRC, LRRK2, FARSA, SGK3, HELLS, TAP1, VPS16, PIK3C2B, SCAMP3, RAB3GAP1, MVP, RPL11, NTPCR, ENAH, ATP6V1G1, AP2M1, GRIPAP1, KLC2, RBM39,
GOSR2, S100A9, ATM, ZFYVE1, RPL14, FGF4, HLA-A, CAB39, COMMD3, IRS2, HSPA1B, NCAPG, GNB4, ARHGAP8, FGF6, RAB18, CAMK2G, HACD3, SNX14, PIP4K2A, MYO7B, RAB8A, RALA, PPP4R3A, RAP1GDS1,
KIF20B, SMAD2, VAPA, FRS2, BAIAP2, PIP5K1B, FGF16, ARL6IP1, FGF2, CYFIP1, ERBB3, BAZ1B, ACTN1, MAPRE1, SLK, AIDA, SFXN1, H2BC3, CSNK2A1, ARPC4, IPO5, NCKAP1, ERLIN2, BTK, CHP1,
DYNC1H1, RAB5B, ACTB, CALR, NSF, LCK, SMAD4, ARPC3, GRAP2, STARD5, STX4, IGLC3, PHB2, TBC1D4, SPTAN1, PIP, SNX13, YME1L1, LDHAL6A, COPE, PLEKHA2, PLEK2, MARK2, CCND1, KLRD1,
PPP1R9B, NIBAN2, SCARB2, LAMP1, PPP1CB, RAB23, FGF17, NRAS, ATP2A2, FGFR4, RABL3, DUSP3, TP53, SWAP70, MAD2L1, FCGR2A, EPS8, RAB11B, SEPTIN14, INPP5J, HK1, RAB9A, GNGT2, RPL13, CDC42,
COG3, STXBP2, HLA-C, PPP1R7, EXOC7, SEC61A1, ZMYM2, RINT1, GNG3, IL2RB, HSP90AA1, SMC4, SRP72, SAR1B, ACTG1, MTOR, ANXA11, RPS3A, PTEN, RACGAP1, STEAP3, AP1G1, RTN3, EPHA2, HRAS,
GAB2, PIK3R1, CDK5, RAB1A, DCTN3, KANK1, TOR1AIP1, ARL2, ABI3, LGR5, RPS4Y1, PITPNB, PIN1, RANBP1, MYH9, CYFIP2, IGKV4-1, CD19, TUBA1A, PLEKHH1, RPS7, KIF1A, ARL1, PTP4A1, STARD10,
CDC37, ABI2, NHERF2, RPS16, RSF1, GNG10, ARF4, ANXA7, KLB, STX7, PTCD3, SEC23A, SLC25A22, MSN, RAP1A, BZW1, RPL24, SLC25A5, ZWILCH, SFT2D3, FGF3, GNAI1, PLEKHA5, KIFC1, KIT,
GIGYF2, CUX1, EXOC1, ITSN2, PHB1, ANXA2, RPL10A, MTHFD2, PDGFB, BLOC1S5, VIPAS39, EXOC6, STXBP3, TFRC, SNF8, HLA-E, EIF2B5, ANXA6, SMC2, GNB5, SLC25A11, ARL8A, ARPC2, FGF10, PDCD4,
TLN2, SNX2, LIN7C, VPS51, RPL19, PIK3R2, ATP6V1A, ATP5F1A, STAG1, IST1, CDC5L, TUFM, EIF2B4, OSBPL10, MYL1, ZDHHC17, MYO1B, TMED10, PRKACA, AP1B1, KL, CANX, MMS19, PDCD6IP, VAMP7,
AXL, VPS18, PRKAB1, NSMCE3, AP3S1, ANXA9, PTK2, PFKL, GNB1, RYK, COX6C, DDX5, CST4, CALML5, RABAC1, IQGAP1, IGLC1, VASP, H2AC19, EPS8L3, MAPK14, BCAP31, EFTUD2, EIF2B3, HSPB1,
GNG12, HTT, GOLIM4, PPP1CA, GAA, PDGFA, EEF1G, RAB19, MSH2, PIK3CG, STX16, SMC3, EEF2, WASF1, TP53BP2, CTNNB1, SLC25A1, MYL12A, RPL23, KITLG, TRAPPC4, CNTRL, CFL1, CHD3, VPS29,
IGHG1, IGHG4, SEPTIN10, MAPK8IP3, NDUFB4, TEC, KHSRP, LCP2, FGFR1, FGF7, PGAM5, ABI1, VTA1, GNAS, PFKM, WIPF2, TOM1, TJP2, EGFR, STAT1, GRB2, NAT1, CNPY3, WIPF1, RAPGEF4,
ARPC1B, CISD2, SLC25A33, RHOC, KIF4A, RPS14, PRAF2, CHMP2A, DGKQ, MX1, CHMP5, BIN1, SAMHD1, GDI2, EIF3L, ATP6V1B2, NRG1, RPS15A, STX18, MAPKAPK3, EHD4, RAB2A, HGS, NUCLEOLIN, EIF2B2,
RAB17, BCAP29, PRPF40A, ARHGEF10L, FLNA, FNBP1L, CD9, CSNK2A2, ANXA4, FLOT1, IGKV1-5, FCGR3A, BCCIP, AP1M2, ATP6V1C1, APOL2, RAB5C, FLNB, IQGAP2, TRAPPC3, SNX5, CLINT1, ERGIC1, EPB41L2, DST,
CPNE3, ACTR1A, DHX16, GNG8, JAK3, ACSL5, IPCEF1, SH2D2A, MOGS, IL2RA, FGF20, SCFD2, EPB41, ACOT11, PGM3, ABCE1, DOCK5, THOC1, EIF2B1, GBF1, RANBP17, GPRC5A, AKT1S1, KDR, TNFAIP8,
KLRK1, RPS5, NRG2, CEP43, VPS26A, SIGMAR1, SEPTIN7, ILF3, KLC4, ULK3, MAPK8, SNAP23, ACTR1B, MARCKS, RPS2, EXOC5, AP2A2, ATP6V0D1, ADAM10, DIDO1, RPL3, CNN2, CAPZA1, KIF5B, FGF23,
GOSR1, PSMD2, USE1, EHD1, ARF1, SLC25A4, LAS1L, NRG3, SNX1, PSEN1, AHNAK, NAP1L4, PLA2G4B, ABL1, RPL12, EIF2D, FGF18, SCP2, CSNK1A1, VEGFA, PRKAG1, PIK3C2A, PYGB, PSMC6, RAP2B,
ACAP2, GAS7, GNGT1, BET1, GBE1, COPB1, NRG4, GSK3B, ABR, VSNL1, PRKDC, TJP1, SLC30A9, SPTLC1, HOOK1, EREG, MYOF, EFNA1, CACYBP, CTNND1, PHACTR4, LBR, STX17, CD247, YWHAQ,
PTPN1, PACSIN1, PIP5K1A, SYK, DYNC1I2, PRKAR2A, RPLP0, ATG7, AIFM1, ZFPL1, TLN1, KLF16, FGF8, UNC93B1, LRRC47, TAP2, STX5, CDIPT, SEPTIN2, FGF9, G3BP1, TCERG1, LDHB, FLNC, GNB2,
RHOT2, XPO4, TPX2, NAPSA, ECSIT, SOS1, CAND1, IGHG3, PTPN11, MOSPD2, ANXA5, DGKK, PRPF6, FGF5, ANKRD11, SCAMP1, ERBB2, CHD4, STX3, CDK2, DIAPH1, RRAS2, RAC1, VPS33B, FGFR2,
GET3, PKM, AP3B1, GNG2, DCTN2, AP1G2, RAB5A, BAZ1A, SRP68, NUP133, CASK, GNG7, VAC14, RPS8, GNG13, ELMO3, INPP5K, TREM2, VAMP8, PTGS2, KLRC2, LRP10, FGFR3, RO60, ADD1,
FGF1, SSR4, IL2, KPNB1, RASL11A, DDB1, SMC1A, PCNA, PYCR1, PSMD6, DNAJA1, CD86, DOCK6, SORBS3, COPB2, ESR1, SEL1L, STAT3, TRAP1, MAPK3, HNRNPH3, CCT5, MCM2, UBC, COPG2,
RAB43, UHRF1, PDS5A, SF3B3, EXOC2, CCT3, MYO18A, NUDC, PFKP, ALDH8A1, ATP6V0C, RPS19, ACTR3, TXLNG, FGD4, VPS4A, CD28, MAPK7, GNG5, RAB33B, MYL6, YWHAE, ARAP1, VPS36, ASPSCR1,
MAP2K4, ATP6V1C2, SORBS1, LRCH4, SEC31A, MYH14, ACTA1, CD80, RIF1, SACM1L, GNB3, NUP160, ARCN1, LDHA, PIP5K1C, RPS3, AFG3L2, COPZ1, RABL6, MAGED2, VPS25, NAPG, FYN, GNAI2, TYROBP,
RAB6A, RIMS1, GOPC, RAC2, KIF2A, RANGAP1, GNG11, CPNE1, RPS11, EGF, NRBP1, RAN, ATP6V1E1, FGFR1OP2, RPS23, IRS1, OSBP, PLIN3, RBX1, MYO1D, SKP1, USP8, JAK1, MYL6B, PKN2,
PLEKHA7, SCAMP2, URGCP, TRRAP, IGKC, SENP3, HCFC1, PIK3R5, EZR, ARPC5, ATG5, SF3B2, SYNJ2BP, PXN, XPO7, WASHC2A, RHOA, PSTPIP1, TRAT1, COPG1, SEPTIN11, NCLN, VAMP3, TAGLN2, STAMBPL1,
MAPK1, WAS, CADPS2, ACTN4, EXOC4, CKAP5, ACTR2, LGMN, PLEKHF2, PIK3CA, VAPB, RPS27, KRAS, SLFN5, SERPINH1, CD3G, PRKCD, SLC25A6, IGHA1, RALB, USP9X, EXOC8, ANXA1, PDS5B, CDK4,
RAB21, PPP2CA, RPS20, SHB, RAB7A, USH1C, SEPTIN8, CCDC50, SPECC1L, SCFD1, SMAP1, EPS8L2, FRMPD3, ADRM1, EXOC3, IL2RG, LAT, ARHGAP35, DNM2, CDC42BPB, NHERF1, VAV2, PSMD5, SNX3, COQ8A,
AP2B1, TRIM24, DIAPH3, DOCK1, WDR5, AGK, RPS6KA5, PLEKHG3, HNRNPR, FGF19, PDGFRA, RHEB, INPPL1, RAB35, HBEGF, MAP2K3, PIK3CD, PIK3R3, PPM1A, LMO7, CHMP1B, PDGFRB, IGLC6, RAB13, STOML2,
MCM3, SDF4, RAB10, TUBG1, KLC1, CPSF6, VPS28, PIK3CB, NOMO2, PITPNA, IQGAP3, CDK1, VPS33A, ATP6V1H, DDX3X, LRRFIP1, TM9SF1, VAV1, ATP5PO, VPS37B, PIK3AP1, DNMBP, PLEC, TRIM28, CHMP1A,
MSH5, AP3D1, IGHG2, WASL, DIS3, KIF5A, ILKAP, DPM3, PIK3C2G, MYL12B, SEC22B, GNAI3, PLA2G4A, RACK1, RABEP1, CNP, CSE1L, STX12, APBB1, CLTC, CENPV, XPOT, AKR7A2, NUP107, GNG4,
PLS1, LAT2, SAR1A, VPS4B, LIMS1, ZW10
